Organism: Homo sapiens
Source: Harmonizome dataset PFOCR Pathway Figure Associations 2023
Set type: pathway

Genes (11):
- AHNAK (AHNAK nucleoprotein)
- ALOX5 (arachidonate 5-lipoxygenase)
- CCN3 (cellular communication network factor 3)
- DIO2 (iodothyronine deiodinase 2)
- FHL1 (four and a half LIM domains 1)
- FST (follistatin)
- PLAU (plasminogen activator, urokinase)
- SRC (SRC proto-oncogene, non-receptor tyrosine kinase)
- TFPI (tissue factor pathway inhibitor)
- TGFB3 (transforming growth factor beta 3)
- TGFBI (transforming growth factor beta induced)

Set: PMC1974879__F1
Transcriptional profile of Rous Sarcoma Virus transformed chicken embryo fibroblasts reveals new signaling targets of viral-src (Pathway Figure Optical Character Recognition, )
Study: PMC1974879
Link: https://pfocr.wikipathways.org/figures/PMC1974879__F1.html
